# TG(20:5(5Z,8Z,11Z,14Z,17Z)/22:5(4Z,7Z,10Z,13Z,16Z)/22:6(4Z,7Z,10Z,13Z,16Z,19Z))

Organism: Homo sapiens
Source: Harmonizome dataset HMDB Metabolites of Enzymes
Set type: metabolite
Association: protein-metabolite associations by manual literature curation
Measurement: association by literature curation

Genes (34):
LIPC, APOB, PNLIP, DGAT1, DGAT2, LIPF, CPT2, MOGAT2, PNLIPRP1, CPT1A, LIPE, APOE, CEL, APOA5, APOC3, MOGAT1, LIPA, CD36, CETP, PNPLA3, APOA4, LIPG, SLC27A1, APOA1, P4HB,
PNPLA4, MTTP, CES1, MGLL, CPT1B, LPL, PNLIPRP2, PLB1, MOGAT3

Link: http://www.hmdb.ca/metabolites/HMDB55775
